Organism: Homo sapiens
Source: Enrichr library Rare Diseases AutoRIF Gene Lists
Set type: genes associated with a disease
Resource: https://amp.pharm.mssm.edu/geneshot/

Genes (159):
AAAS, ABCB1, ABCD1, ACE, ADA, ADIPOQ, AFP, AGA, AIRE, AMH, AMN, ANG, APC, ARC, ATRX, AVP, BACH2, BAD, BCR, BOLL, C2, C3, C7, CALCA, CASP3,
CD274, CD28, CD4, CD44, CD68, CDKN1C, CFP, CIITA, CLEC16A, CRH, CRHR1, CRP, CSK, CTLA4, CXCL10, CXCL11, CXCL9, CXCR3, CYP11A1, CYP11B1, CYP17A1, CYP19A1, CYP1A2, CYP21A2, CYP27B1,
CYP2A6, CYP2C9, CYP2D6, CYP2E1, CYP3A4, CYP3A5, DMD, DR1, EGFR, EPO, ERBB2, FCRL3, FH, FOXP3, GALE, GAN, GATA3, GATA4, GATA6, GCA, GHRH, GK, GPR174, HBA1, HDC,
HLA-A, HLA-B, HLA-DQA1, HLA-DQB1, HLA-DRA, HLA-DRB1, HP, HSD11B1, HSD3B2, IDE, IFIH1, IFNAR1, IL1RAPL1, IL2, IL2RA, INS, ITCH, KEL, KIT, KY, LAT, LEP, LIPE, MAK, MAL,
MALL, MARCO, MARS1, MC1R, MC2R, MC4R, MEN1, MICA, MIF, MRAP, NAPB, NFATC1, NLRP1, NNT, NR0B1, NR3C1, NR5A1, NTS, NUCLEOLIN, OAT, PCNA, PDCD1, PFKL, PIGA, POLE,
POMC, PRKN, PRL, PTH, PTPN22, PURA, REN, RET, RHO, SAMD9, SCD, SF1, SFTPA2, SGPL1, SHBG, SRI, SST, STAR, STAT1, STAT4, STH, TG, TLE5, TLR3, TLR4,
TNF, TPO, TRH, TYR, UBC, VDR, VEGFA, VHL, VIT

Gene set: Addison's disease
